aplasia/hypoplasia affecting the eye
Homo sapiens, Harmonizome dataset HPO Gene-Disease Associations

Link: http://compbio.charite.de/hpoweb/showterm?id=HP:0008056
Set type: phenotype
Association: gene-phenotype associations by mapping disease genes to disease phenotypes
Measurement: association by data aggregation

Genes (246):
ABCB6 ACTB ACTG1 ADAMTS10 ADAMTSL4 ALDH1A3 ALX1 ALX3 ALX4 ARHGAP31 ARL6 ARVCF ATOH7 B3GALNT2 B3GNT1 B9D1 B9D2 BAZ1B BBS1 BBS10 BBS12 BBS2 BBS4 BBS5 BBS7
BBS9 BCOR BDNF BEST1 BMP4 BRCA2 BRIP1 BTRC BUB1 BUB1B BUB3 C12orf57 CACNA1F CASK CC2D2A CEP290 CEP57 CHD7 CHN1 CLIP2 COL18A1 COL4A1 COMT COX7B CRPPA
CRYAA CRYBA4 CSPP1 CTDP1 CYP1B1 DDHD2 DHCR7 DIS3L2 DLX5 DOCK6 DPYD EBP ELN ELP4 EOGT ERCC1 ERCC2 ERCC3 ERCC4 ERCC5 ERCC6 ESCO2 FAM111A FANCA FANCB
FANCC FANCD2 FANCE FANCF FANCG FANCI FANCL FANCM FBN1 FBXW4 FGF3 FGFR1 FIG4 FKRP FKTN FNBP4 FOXC1 FOXE3 FOXL2 FRAS1 FREM1 FREM2 GALNTL5 GDF3 GDF6
GJA1 GLI2 GLI3 GP1BB GRIP1 GTF2I GTF2IRD1 H19 HCCS HDAC6 HDAC9 HESX1 HHAT HIRA HMGB3 HMX1 HRAS HSPG2 HYLS1 IFT27 IKBKG KIF11 KIF7 KRAS LAMB2
LARGE1 LHX3 LHX4 LIMK1 LMX1B LRP2 LRP5 LTBP2 LYST LZTFL1 MBTPS2 MFRP MITF MKKS MKS1 NAA10 NDP NHS NOTCH1 OCA2 OCRL OTX2 PALB2 PAX2 PAX3
PAX6 PDE6D PEX7 PHGDH PHYH PIEZO2 PIK3CA PIK3R1 PITX2 POLR1C POLR1D POMGNT1 POMGNT2 POMK POMT1 POMT2 PORCN POU1F1 POU6F2 PQBP1 PROKR2 PROP1 PTCH1 PTCH2 PTF1A
PXDN RAB18 RAB3GAP1 RAB3GAP2 RAD51C RARB RAX RB1 RBBP8 RBPJ RECQL4 RFC2 RIPK4 RMRP RPGRIP1 RPGRIP1L RXYLT1 SALL1 SALL4 SCN8A SEM1 SEMA3E SH2B1 SHH SIX3
SIX6 SLC38A8 SLC45A2 SLX4 SMAD4 SMOC1 SNAP29 SNX3 SOX10 SOX2 SOX3 STIM1 STRA6 SUFU TBC1D20 TBCE TBL2 TBX1 TBX15 TCOF1 TCTN2 TENM3 TFAP2A TGFB2 TMEM114
TMEM216 TMEM231 TMEM237 TMEM67 TMEM98 TP63 TRIM32 TRIM37 TTC8 TUBA8 TUBB TUBGCP6 TYR UFD1 VPS13B VSX2 WDPCP WNT10B WNT3 WT1 YAP1
